Gene set: Aster
Species: Homo sapiens
Database: Harmonizome dataset COMPARTMENTS Curated Protein Localization Evidence Scores 2025
Description: An array of microtubules emanating from a spindle pole MTOC that do not connect to kinetochores. (Gene Ontology, GO_0005818)
Link: http://amigo.geneontology.org/amigo/term/GO:0005818
Set type: cellular component
Association: protein-cellular component associations by integrating evidence from manual literature curation
Measurement: association by literature curation

Genes (9):
CCSAP, PAFAH1B1, FAM161A, NUMA1, MAP9, MAPRE1, MAPRE3, KIF18A, KIF18B
